# glycolipid translocation (GO:0034203)

Organism: Mus musculus
Source: miEAA, GO Annotations indirect mature

microRNAs (8):
mmu-miR-5125, mmu-miR-3085-3p, mmu-miR-3110-5p, mmu-miR-129-2-3p, mmu-miR-129-1-3p, mmu-miR-1927, mmu-miR-3059-5p, mmu-miR-3064-5p
